Sleep-Related Neurogenic Tachypnea
Homo sapiens, DisGeNET, all sources

UMLS: C0751510
Class: Disease or Syndrome

Score 0.3 or more (7):
- CHRNA4 (cholinergic receptor nicotinic alpha 4 subunit)
- CHRNB2 (cholinergic receptor nicotinic beta 2 subunit)
- HTR7 (5-hydroxytryptamine receptor 7)
- IL1B (interleukin 1 beta)
- POMC (proopiomelanocortin)
- SLC6A3 (solute carrier family 6 member 3)
- BHLHE41 (basic helix-loop-helix family member e41)
